PD229441
Homo sapiens, Probes & Drugs

Targets (8):
- ALDH1A1 (aldehyde dehydrogenase 1 family member A1): biochemical pActivity 4.5
- AMPC: biochemical pActivity 6.15
- FFP: biochemical pActivity 4.65
- HPGD (15-hydroxyprostaglandin dehydrogenase): biochemical pActivity 4.6
- HTT (huntingtin): biochemical pActivity 5.25
- KDM4E (lysine demethylase 4E): biochemical pActivity 4.55
- MAPT (microtubule associated protein tau): biochemical pActivity 4.75
- NPSR1 (neuropeptide S receptor 1): biochemical pActivity 4.9
